Organism: Pseudomonas aeruginosa PAO1
Source: Gene Ontology annotations
Aspect: molecular function
Evidence codes: IBA biological aspect of ancestor; IEA electronic annotation

Genes annotated directly (1):
- dnaA: enables, IEA; IBA

GO term: DNA replication origin binding
Binding to a DNA replication origin, a unique DNA sequence of a replicon at which DNA replication is initiated and proceeds bidirectionally or unidirectionally.
Identifier: GO:0003688
Parent terms: is a sequence-specific double-stranded DNA binding
